positive regulation of white fat cell proliferation
Rattus norvegicus, Gene Ontology annotations

Any process that activates or increases the rate or extent of white fat cell proliferation.

Identifier: GO:0070352
Synonyms: positive regulation of white adipocyte proliferation; positive regulation of white adipose cell proliferation; up regulation of white fat cell proliferation; up-regulation of white fat cell proliferation; upregulation of white fat cell proliferation
Parent terms: is a positive regulation of fat cell proliferation; is a regulation of white fat cell proliferation
Regulates: positively regulates white fat cell proliferation
Aspect: biological process
Evidence codes: IEA electronic annotation; ISO sequence orthology

Genes annotated directly (2):
- Vstm2a (V-set and transmembrane domain containing 2A): involved in, IEA; ISO
- Fgf10 (fibroblast growth factor 10): acts upstream of or within, ISO
